Organism: Drosophila melanogaster
Source: FlyEnrichr library GO Biological Process 2018
Set type: genes annotated to a Gene Ontology biological process

Genes (34):
AdamTS-A, Akt, apt, awd, bnl, btl, csw, cv-c, dpp, dysf, esg, Hakai, hb, hh, if, kni, knrl, mew, Mhc, mys, pnt, rib, robo1, ru, salm,
Sdc, sfl, sgl, shi, sli, sr, Stam, stumps, Vhl

Set: epithelial cell migration, open tracheal system (GO:0007427)
